Organism: Homo sapiens
Source: DSigDB
Evidence: approved drug, PubChem bioassay activity

Targets (2):
- MAP2K1 (mitogen-activated protein kinase kinase 1): IC50 0.0034 uM
- MAP2K2 (mitogen-activated protein kinase kinase 2): IC50 0.0016 uM

Compound: Trametinib
